Curated Gene Ontology annotations of one organism
Evidence codes: ISS sequence or structural similarity

host cell nucleus (cellular component, GO:0042025)
- vpx (Protein Vpx): located in, ISS
- vpr (Protein Vpr): located in, ISS

Organism: Simian immunodeficiency virus (MM142-83 ISOLATE)
